# TG(22:0/18:1(11Z)/20:3n6)

Organism: Homo sapiens
Source: Harmonizome dataset HMDB Metabolites of Enzymes
Set type: metabolite
Association: protein-metabolite associations by manual literature curation
Measurement: association by literature curation

Genes (34):
LIPG, MOGAT1, CPT1A, LIPA, PNPLA4, APOE, LIPC, PLB1, MOGAT2, LPL, PNPLA3, CES1, DGAT2, MGLL, LIPE, CPT2, APOC3, CD36, PNLIP, P4HB, CEL, PNLIPRP2, APOA1, PNLIPRP1, APOB,
CETP, MOGAT3, MTTP, APOA5, CPT1B, SLC27A1, LIPF, DGAT1, APOA4

Link: http://www.hmdb.ca/metabolites/HMDB46494
